Organism: Mus musculus
Source: miEAA, GO Annotations indirect mature

microRNAs (30):
mmu-miR-101a-3p, mmu-miR-101b-3p, mmu-miR-106a-5p, mmu-miR-107-3p, mmu-miR-1192, mmu-miR-124-3p, mmu-miR-124-5p, mmu-miR-129-5p, mmu-miR-144-3p, mmu-miR-145a-5p, mmu-miR-155-5p, mmu-miR-17-3p, mmu-miR-199a-5p, mmu-miR-202-3p, mmu-miR-202-5p, mmu-miR-20b-5p, mmu-miR-210-3p, mmu-miR-223-3p, mmu-miR-290a-5p, mmu-miR-292a-5p, mmu-miR-3065-5p, mmu-miR-3074-2-3p, mmu-miR-31-5p, mmu-miR-339-5p, mmu-miR-343,
mmu-miR-3470a, mmu-miR-3473c, mmu-miR-495-3p, mmu-miR-5101, mmu-miR-712-5p

microRNA set: negative regulation of bone mineralization (GO:0030502)
